Relations of Homo sapiens FBXL21P in curated interaction databases, through Pathway Commons

FBXL21P interacts with CRY1 (BioGRID) [PMID 24085301]; CRY2 (BioGRID) [PMID 24085301, 32937135]; CUL1 (BioGRID) [PMID 24085301, 32937135]; ERN1 (BioGRID) [PMID 25225294]; GSK3B (BioGRID) [PMID 32937135]; SKP1 (BioGRID) [PMID 24085301]; TCAP (BioGRID) [PMID 32937135]; UBB (IntAct/BioGRID) [PMID 28514442, 33961781].
FBXL21P is in a complex with CUL1 (IntAct) [PMID 11961546, 14681455, 15520277, 23452855, 33234069, 34445249]; RBX1 (IntAct) [PMID 11961546, 14681455, 15520277, 23452855, 33234069, 34445249]; SKP1 (IntAct) [PMID 11961546, 14681455, 15520277, 23452855, 33234069, 34445249].